GO term: 7-methylguanosine cap hypermethylation
Species: Arabidopsis thaliana
Database: Gene Ontology annotations
Description: Hypermethylation of the 7-(mono)methylguanosine (m(7)G) cap structure at the 2' position of the guanosine residue to convert a mono-methylated cap to a 2,2,7-trimethylguanosine cap structure. This type of cap modification occurs on small nuclear RNAs (snRNAs) and small nucleolar RNAs (snoRNAs) and is dependent on prior guanine-N7 methylation.
Identifier: GO:0036261
Synonyms: 2,2,7-trimethylguanosine cap formation; conversion of m(7)G to m(3)G; m(7)G cap hypermethylation; TMG cap formation
Parent terms: is a RNA methylation; is a RNA capping
Aspect: biological process
Evidence codes: IBA biological aspect of ancestor; IDA direct assay; IEA electronic annotation

Genes annotated directly (3):
- AT1G30545 (S-adenosyl-L-methionine-dependent methyltransferase superfamily protein): involved in, IEA; IBA
- AT1G45231 (S-adenosyl-L-methionine-dependent methyltransferases superfamily protein): acts upstream of or within, IDA PMID:28495891 | involved in, IEA; IBA
- AT1G30550 (S-adenosyl-L-methionine-dependent methyltransferase superfamily protein): involved in, IEA; IBA
